Organism: Rattus norvegicus
Source: Alliance of Genome Resources disease annotations
Evidence codes: IEA electronic annotation

Associated genes (21):
- Srf (serum response factor): implicated via orthology, IEA based on SRF (Hsa)
- LOC120096209 (glyceraldehyde-3-phosphate dehydrogenase-like): marker via orthology, IEA based on GAPDH (Hsa)
- Stat4 (signal transducer and activator of transcription 4): marker via orthology, IEA based on STAT1 (Hsa)
- Gapdh (glyceraldehyde-3-phosphate dehydrogenase): marker via orthology, IEA based on GAPDH (Hsa)
- Stat1 (signal transducer and activator of transcription 1): marker via orthology, IEA based on STAT1 (Hsa)
- Tsc2 (TSC complex subunit 2): implicated via orthology, IEA based on TSC2 (Hsa)
- Gls (glutaminase): marker via orthology, IEA based on GLS (Hsa)
- Gapdh-ps2 (glyceraldehyde-3-phosphate dehydrogenase, pseudogene 2): marker via orthology, IEA based on GAPDH (Hsa)
- Stat3 (signal transducer and activator of transcription 3): marker via orthology, IEA based on STAT3 (Hsa)
- Acss2 (acyl-CoA synthetase short-chain family member 2): marker via orthology, IEA based on ACSS2 (Hsa)
- Gapdhl10 (glyceraldehyde-3-phosphate dehydrogenase like 10): marker via orthology, IEA based on GAPDH (Hsa)
- Esr1 (estrogen receptor 1): marker via orthology, IEA based on ESR1 (Hsa)
- Cpt1a (carnitine palmitoyltransferase 1A): marker via orthology, IEA based on CPT1A (Hsa)
- Gapdhl6 (glyceraldehyde-3-phosphate dehydrogenase like 6): marker via orthology, IEA based on GAPDH (Hsa)
- Nos3 (nitric oxide synthase 3): marker via orthology, IEA based on NOS3 (Hsa)
- Gapdh-ps17 (Glyceraldehyde-3-phosphate dehydrogenase, pseudogene 17): marker via orthology, IEA based on GAPDH (Hsa)
- Slc16a1 (solute carrier family 16 member 1): marker via orthology, IEA based on SLC16A1 (Hsa)
- Mmp9 (matrix metallopeptidase 9): marker via orthology, IEA based on MMP9 (Hsa)
- Gapdhl2 (glyceraldehyde-3-phosphate dehydrogenase like 2): marker via orthology, IEA based on GAPDH (Hsa)
- Tsc1 (TSC complex subunit 1): implicated via orthology, IEA based on TSC1 (Hsa)
- Rictor (RPTOR independent companion of MTOR, complex 2): marker via orthology, IEA based on RICTOR (Hsa)

Disease: lymphangioleiomyomatosis
A lung disease that is characterized by progressive cystic destruction of the lung and lymphatic abnormalities, frequently associated with renal angiomyolipomas.
Identifier: DOID:3319
Synonyms: LAM; lung lymphangioleiomyomatosis; lymphangioleiomyomatoses; lymphangiomyomatoses; lymphangiomyomatosis; pulmonary lymphangioleiomyomatosis
Parent terms: is a perivascular epithelioid cell tumor; is a lung disease; is a Lymphangiomyoma
